GO term: histone H3K23 acetyltransferase activity
Species: Saccharomyces cerevisiae S288C
Database: Gene Ontology annotations
Description: Catalysis of the reaction: acetyl-CoA + histone H3 L-lysine (position 23) = CoA + histone H3 N6-acetyl-L-lysine (position 23).
Identifier: GO:0043994
Synonyms: histone acetylase activity (H3-K23 specific); histone acetyltransferase activity (H3-K23 specific); histone H3-K23 acetyltransferase activity; histone lysine N-acetyltransferase activity (H3-K23 specific)
Parent terms: is a histone H3 acetyltransferase activity
Aspect: molecular function
Evidence codes: IDA direct assay; IMP mutant phenotype

Genes annotated directly (1):
- RTT109 (H3 histone acetyltransferase RTT109): enables, IMP (happens during mitotic S phase) PMID:19172748; IDA PMID:31194870
